Organism: Schizosaccharomyces pombe
Source: PomBase single-locus phenotype annotations

Genes whose perturbation gives this phenotype (1):
- map1 (DNA-binding transcription factor, MADS-box Map1): map1+ (wild_type, Overexpression, transcript expression level) PMID:8668157

Phenotype: increased RNA level during nitrogen starvation in h- cells
A cell phenotype in which the amount of RNA measured in a cell of the h- mating type when the cell is subject to nitrogen starvation is higher than normal. Total RNA or a specific RNA may be affected.
Identifier: FYPO:0004177
Synonyms: increased RNA level during nitrogen depletion in h- cells; increased RNA level during nitrogen deprivation in h- cells; increased transcript level during nitrogen starvation in h- cells
Parent terms: is a increased RNA level during nitrogen starvation
